Set: ALL-PO
Species: Homo sapiens
Database: Harmonizome dataset GDSC Cell Line Gene Expression Profiles
Set type: cell line
Association: gene-cell line associations by differential expression of gene across cell lines
Measurement: gene expression by microarray

High expression (532):
SPPL2B, PPM1F, MAPKBP1, ADD1, ZNF276, SUN2, ARHGAP45, ASXL1, CSNK1G2, NRIP1, PLXND1, DDX17, FAM53B, ZNF609, CAMKK2, ABHD4, STRADA, PRKRIP1, OGT, SF1, SRPK3, FZR1, NOL12, HDHD5, NUMA1,
KLRK1, SRRM1, MAU2, SBF1, TRA2A, MED12, FPGS, RGS9, CTBP1, PCDH12, PRKD2, MEF2A, GPR153, CIC, SLCO2B1, SOCS2, MYO7A, PIAS4, ZNF574, SIN3B, AMPD2, KLRC4, ALG13, PUS1, ABHD17A,
SH3BP2, SF3A2, TMEM63A, MED13L, SEMA3G, UBA7, LARP1, FLT4, NR5A2, BAHCC1, ARPP21, BCL11A, LETM1, MZF1, NFIL3, POLRMT, WAS, NFRKB, MBD3, LRP5L, SOX18, ARHGAP4, NLGN3, SETD2, UPF1,
NONO, ZNF136, PPP6R2, TBCD, TMEM161A, ADIPOR2, MDN1, STK11, NR3C1, VRK3, BTN3A1, BRD1, GRWD1, MYBBP1A, SYNCRIP, IGLL1, PRR5, ADA, SEPTIN9, FOXP1, ZBTB39, DDN, RPS3, ZNF224, SIDT2,
MFNG, DOK3, YJU2B, KAT2A, RPS4X, LRRFIP1, SETD1B, ANKMY1, CLN6, AHDC1, ZNF500, ANAPC5, CHSY1, HERC2, TMEM94, GAK, TARBP1, PPP2R5D, CLEC11A, REEP4, PPP1R10, SNRK, GRIN1, MAN2C1, SRRT,
RPL18, TRAF3IP2, TRPM2, NACC1, CHERP, EIF3L, PUS7, SNRNP70, FBXO41, ZBTB24, KLRC3, MLXIP, CCDC81, TJAP1, FOXN1, MRTFA, AKAP8, PYHIN1, TAF1, ENG, TFIP11, PDCD11, CCL1, TLR7, P2RX5,
RAG1, LZTR1, DGCR11, RFPL3S, PITPNB, GNL3L, ZBED1, DEXI, PLGLA, APBA3, DIDO1, RASGRP2, HR, PLCB2, YARS1, CRTC1, IDUA, WDTC1, EZH1, OGFR, TNPO2, DIP2A, MPHOSPH9, SLC19A1, MAPKAPK2,
SFPQ, LRRC41, FLT3, EMX1, ZNF345, U2AF2, RANBP9, RAB4B, PACS1, CARD9, CARD8, SCMH1, SCARF1, BCR, PDS5A, DPF2, MAP3K3, TAFAZZIN, IL7R, SAFB2, ZNF282, TRMT2A, CALM3, HDAC5, NR2E3,
UNC45A, NOP53, PHF11, ACOX3, SMARCD2, CLDN15, NANOG, PPAN, ZBTB7A, TGIF2, FBXW4P1, DDX23, PYGM, IKBKE, PRRC2C, CLASRP, SIPA1, RPL27A, DGKZ, NOC4L, PPIL2, IGHMBP2, MTMR3, RNF126, MPHOSPH8,
RANBP3, SH2D3C, S1PR4, ZNF551, COL11A2, RPL39, PRKCE, RPS15, TIPRL, YJU2, DNTT, KPTN, SLC75A1, ZEB2, MED15, P2RX1, FRAT1, ZC3H7B, CDK11A, CX3CR1, PUM2, GALNT2, POLG, SFI1, MYOG,
TCF3, MARK4, ULK1, POLR1B, TMEM39B, RHBDD3, MEGF6, TYK2, MLC1, SETDB1, STAR, RPL10, FNBP4, RALGDS, PHF20, NOSIP, KATNB1, EXOSC2, NELFA, HLX, CPSF1, CYP2D6, TOP2B, CSRP2, PATZ1,
NUP43, NRXN2, PIAS1, GAB2, SF3A1, MED16, SPN, ZNF304, DUS1L, LRCH4, SAFB, TRIM66, FOXJ3, INTS1, RPL37A, THOP1, EIF3D, FES, ZNF695, ATRX, TIMM13, SLC5A2, MAX, ZNF335, TWNK,
LUC7L2, CSNK1D, BAHD1, PLVAP, RPL27, SPEN, IL11RA, GON4L, SELL, RAD54L2, OAZ1, TECR, TTLL12, MED13, TDG, SCN2A, IL17RA, SRSF6, MYO9B, CHRNA4, SMARCA4, USP48, ZNF451, ZBTB48, IKBKB,
ZMYM3, EWSR1, DKC1, BRINP2, POLDIP3, LOC155060, ARHGAP33, DELEC1, SCN5A, RPL19, SGTA, OSBP2, SRA1, LMBR1L, LPAR4, LMF2, IFFO1, LILRP2, CDK13, CLPS, POLR1G, RPH3AL, DENND3, TBC1D2B, PKNOX1,
H4C13, STRN4, SLC12A9, ZNF407, PARP16, RNF216, MDC1, KDM4B, CCND3, PES1, OSBPL7, SGSM3, ARHGEF18, SEC14L3, MORF4L1, SCAF4, SUGP2, TRIM27, FUBP1, ITFG2, KIR2DS2, CHD4, TULP1, POLR3D, HMHB1,
UXT, EGFL7, PRKX, VPS13A, ACAD10, TSPOAP1, FBXO46, KLK14, INTS3, RPS28, SLC4A10, DENND4B, MEN1, PAPOLG, CPN2, LTK, IL2RG, RASL12, DKKL1, R3HDM2, CAMK2B, TNP2, NRF1, ERG, ATAD3A,
ZNF74, ZNF137P, DHX30, MAPRE1, CCDC40, HDAC6, LAS1L, RBM5, S100PBP, FCHO1, ZC3HAV1, GPR132, KIF25, ZNF324B, PAX5, HIPK1, NEK9, POLR1C, CRYGA, VPREB1, KHSRP, CACNB1, BCL2, RPL22, HYMAI,
EEF2, MAP3K11, CNOT2, DYRK2, UBA52, KAT7, CYP27B1, ATP5MC2, RPL10L, TNFAIP3, QTRT1, GIMAP4, RPS8, RPL38, RPS10, THAP3, MYB, TRAPPC2, TPSD1, EPC1, GJA3, SNRPA1, DDX31, RPS11, GGNBP2,
EIF3B, FBXW12, PLA2G4B, ANKRD27, ESD, SCML2, VARS1, NEMF, COQ8A, IRAK3, YY1AP1, NOMO3, MID1IP1, RPS16, SGCA, PTH1R, IRF1, RPS19, TSC22D4, STX16, WDR3, MPO, CSH1, MECP2, WASHC4,
FOXO1, NKG7, CCL7, IFNA21, PALM, CD93, HIC2, CRH, ATP5F1D, ZBTB17, LINC02249, CHRM5, ADGRB1, RPLP1, PRP4K, ZNF767P, PTPRS, HRC, STK38, TAF11, KDM5C, PA2G4, PLEKHM1, FCER1G, MEPCE,
RPS20, BTBD2, SLTM, PIP4K2B, BRSK2, UBR2, SH2B1, SYMPK, PRO2964, SLC12A3, ETS2, BRAP, ZNF440, RPS12, CPZ, PABPC1, CTSG, GSDMD, LGALS9, INPP5D, SUGP1, NUFIP1, MICAL1, CALHM2, SNIP1,
KCNAB2, GGA1, HMGB1, TAF1C, IL12RB1, CCT8, KAT6A

Low expression (234):
GOLGA8A, DBR1, DHX57, NDUFV2, NMD3, ERI2, SORT1, GTF3C3, TCEAL4, FTH1, SLC39A9, AKTIP, SPA17, SLC25A4, AGGF1, SLC38A6, RASAL2, GNPDA1, ATP2B1, SAR1B, BCL7C, NIPSNAP1, RNF13, TRIB3, CHPF,
GOT1, PRSS3P2, TDRKH, PALS1, ITGAV, SDC1, YIPF5, NPAS2, CPNE3, MNAT1, ISOC1, LRRC42, SLC30A9, NFE2L2, JUN, AMFR, TMEM126B, ANKHD1, SPRED2, NIF3L1, MTX2, DARS2, VTI1B, SFXN1, SGMS1,
HSPA4, APPL2, ARNT, SMYD2, NUDT21, VDAC1, NEO1, ZNF35, ANXA2P2, COQ6, ZNF33B, PIP4K2C, UGGT1, ZNF322P1, SGCB, ZNF606, SENP2, CD2AP, DHRS7B, ORC4, MAPKAP1, PPP2R5B, PSMD1, DOCK5, ZSCAN12,
ECT2, SGCE, TMEM45A, PPP1R26, FKBP9, RNF7, OPN3, RPL26L1, DHCR7, TSPYL4, HSPA5, TFG, LZTS3, PDCD10, ZBTB25, FTH1P5, PIGK, SPR, H2BC6, PELO, RPE, HOXC10, MED21, DHX32, NPR2,
METTL5, PPP1R13B, CYP20A1, LTBP1, LAMB4, UBE2D1, SEC62, ACTR3B, CDK7, ATG7, TOR1B, IFT70A, RPP14, SQOR, PARP2, OXCT1, RPP30, EMC2, NDUFB5, GGH, ATP5PD, UBE2E3, LRFN3, SPSB1, PGRMC1,
GALNT10, AMOTL2, RNF139, ATP6V0A1, FAF2, TMEFF1, ALDH3A2, CETN3, ZNF654, ACVR2A, TNFRSF21, TMEM168, ZNF264, TMED7, CTH, ADCY6, PPIC, PPP4R1, LAPTM4B, ITPRID2, SLC19A2, ARPC1A, RPA3, CADM1, SEM1,
PPP2CA, TUFT1, EXO1, IFIT1, FARP1, PAFAH1B2, SLC36A1, LZTFL1, TMEM14A, SLC33A1, PEG10, OAZ3, PSMD5, EXT1, CDH6, TIMM23, RYK, BTG3, ATP6V1C1, MRPL42, BMPR1A, BNIP3L, ACOT13, CSTB, ITFG1,
HRH1, NDUFA8, TLR5, POGLUT2, TFPI, YTHDC2, DUSP5, CHMP2B, SS18, CLCN5, BLVRA, ANAPC13, MRPL19, RMND5B, MANF, PCOLCE2, METRN, SHANK2, TSG101, OSGEPL1, HS3ST3A1, HIGD1A, ICMT, UBE2H, ING2,
RFC4, TRNAU1AP, PTGES, FZD6, AGMAT, ASRGL1, CYP51A1, NUP155, GPM6A, ENOSF1, CEP76, MRPL58, TPMT, TUSC3, RIDA, LARP6, NDUFC1, DNAJB5, MSH2, TDP1, GPD2, ZSCAN9, DYNLT1, SUPT7L, MRPS17,
PSMG2, RRAGA, NDUFB6, TAF9, TMEM132A, ICAM3, NEUROD4, MED7, OSBPL1A
